transcytosis (GO:0045056)
Drosophila melanogaster, FlyEnrichr library GO Biological Process GeneRIF

Set type: genes linked to the term through PubMed papers that mention both

Genes (13):
- Cow (Carrier of Wingless)
- dally (division abnormally delayed)
- aux (auxilin)
- dlp (dally-like)
- gzl (godzilla E3 ubiquitin protein ligase)
- Delta (delta)
- shi (shibire)
- Rab11 (Rab11)
- sca (scabrous)
- wg (wingless)
- N (Notch)
- dpp (decapentaplegic)
- hh (hedgehog)
